KW-2449
Homo sapiens, DGIdb

Targets (5):
- FGFR1 (fibroblast growth factor receptor 1): TTD
- FLT3 (fms related receptor tyrosine kinase 3): inhibitor; ChEMBL, GuideToPharmacology, JAX-CKB
- AURKA (aurora kinase A): inhibitor; ChEMBL, GuideToPharmacology
- ABL1 (ABL proto-oncogene 1, non-receptor tyrosine kinase): inhibitor; ChEMBL, GuideToPharmacology, TTD
- AURKB (aurora kinase B): inhibitor; ChEMBL, GuideToPharmacology
